# Mcl1-IN-1

Organism: Homo sapiens
Source: Probes & Drugs

Targets (8):
- MEN1 (menin 1): biochemical pActivity 4.6
- KDM4E (lysine demethylase 4E): biochemical pActivity 4.45
- KMT2A (lysine methyltransferase 2A): biochemical pActivity 4.6
- TGR: biochemical pActivity 6.4
- MAPT (microtubule associated protein tau): biochemical pActivity 4.95
- FBXO3 (F-box protein 3): biochemical pActivity 4.85
- RORC (RAR related orphan receptor C): biochemical pActivity 4.95
- MCL1 (MCL1 apoptosis regulator, BCL2 family member): biochemical pActivity 5.32; cellular pActivity 5.76
